Organism: Homo sapiens
Source: Enrichr library PFOCR Pathways 2023
Set type: genes read from a pathway figure of a published paper
Resource: https://pfocr.wikipathways.org/

Genes (9):
- CDC6 (cell division cycle 6)
- CDT1 (chromatin licensing and DNA replication factor 1)
- MCM3 (minichromosome maintenance complex component 3)
- ORC1 (origin recognition complex subunit 1)
- ORC2 (origin recognition complex subunit 2)
- ORC3 (origin recognition complex subunit 3)
- ORC4 (origin recognition complex subunit 4)
- ORC6 (origin recognition complex subunit 6)
- PCNA (proliferating cell nuclear antigen)

Gene list: PMC3243301 F2
Study: PMC3243301
